Organism: Saccharomyces cerevisiae S288C
Source: Saccharomyces Genome Database phenotype annotations

Genes whose perturbation gives this phenotype (3):
- ISC1 (inositol phosphosphingolipid phospholipase): null, classical genetics, mitochondrial dihydroceramide levels increased relative to wild-type PMID:29496584
- SCH9 (serine/threonine protein kinase SCH9): null, classical genetics, mitochondrial dihydroceramide levels increased relative to wild-type; further increased in acetic ac PMID:29496584
- SUR2 (sphingosine hydroxylase): null, classical genetics, d18:0- and d20:0-type DHC accounts for 99% of total ceramides in contrast to wt cells where t18:0- a PMID:39719180

Phenotype: chemical compound accumulation: increased (dihydroceramide)
Parent terms: is a chemical compound accumulation: increased
